Organism: Homo sapiens
Source: miEAA, NPInter mature

microRNAs (43):
- hsa-miR-101-3p
- hsa-miR-1261
- hsa-miR-1279
- hsa-miR-128-3p
- hsa-miR-1299
- hsa-miR-146a-3p
- hsa-miR-146b-3p
- hsa-miR-16-2-3p
- hsa-miR-181a-3p
- hsa-miR-181b-5p
- hsa-miR-181c-3p
- hsa-miR-181d-5p
- hsa-miR-183-3p
- hsa-miR-195-3p
- hsa-miR-27a-3p
- hsa-miR-27b-3p
- hsa-miR-29b-1-5p
- hsa-miR-29b-2-5p
- hsa-miR-3145-3p
- hsa-miR-3201
- hsa-miR-323a-3p
- hsa-miR-338-3p
- hsa-miR-374b-3p
- hsa-miR-382-3p
- hsa-miR-412-3p
- hsa-miR-4262
- hsa-miR-4275
- hsa-miR-4307
- hsa-miR-466
- hsa-miR-499a-3p
- hsa-miR-513b-5p
- hsa-miR-526b-3p
- hsa-miR-543
- hsa-miR-556-3p
- hsa-miR-573
- hsa-miR-578
- hsa-miR-579-3p
- hsa-miR-582-3p
- hsa-miR-659-3p
- hsa-miR-888-3p
- hsa-miR-9-3p
- hsa-miR-92a-1-5p
- hsa-miR-935

microRNA set: VIP
